Gene list: GOBP_POSITIVE_REGULATION_OF_EPITHELIAL_CELL_APOPTOTIC_PROCESS
Species: Mus musculus
Database: MSigDB 2026.2.Mm, GO biological process
Description: positive regulation of epithelial cell apoptotic process
Exact source: GO:1904037

Members (25):
- Ager (advanced glycosylation end product-specific receptor)
- Jak2 (Janus kinase 2)
- Carm1 (coactivator-associated arginine methyltransferase 1)
- Pla2g1b (phospholipase A2, group IB, pancreas)
- Tia1 (cytotoxic granule-associated RNA binding protein 1)
- Ppargc1a (peroxisome proliferative activated receptor, gamma, coactivator 1 alpha)
- Skp1 (S-phase kinase-associated protein 1)
- Rbx1 (ring-box 1)
- Hdac1 (histone deacetylase 1)
- Gsn (gelsolin)
- Arrb2 (arrestin, beta 2)
- Isl1 (ISL1 transcription factor, LIM/homeodomain)
- Selplg (selectin, platelet (p-selectin) ligand)
- Pias4 (protein inhibitor of activated STAT 4)
- Pla2r1 (phospholipase A2 receptor 1)
- Eif2s1 (eukaryotic translation initiation factor 2, subunit 1 alpha)
- Capn10 (calpain 10)
- Spop (speckle-type BTB/POZ protein)
- Hdac3 (histone deacetylase 3)
- Sort1 (sortilin 1)
- Mtor (mechanistic target of rapamycin kinase)
- Fbxo9 (F-box protein 9)
- Sfrp4 (secreted frizzled-related protein 4)
- Cul1 (cullin 1)
- Bad (BCL2-associated agonist of cell death)
